mitochondrial genome maintenance: absent (glycerol)
Saccharomyces cerevisiae S288C, Saccharomyces Genome Database phenotype annotations

Parent terms: is a mitochondrial genome maintenance: absent

Genes whose perturbation gives this phenotype (1):
- RRF1 (Rrf1p): null, classical genetics PMID:12853640
